Organism: Homo sapiens
Source: Enrichr library DisGeNET
Set type: genes associated with a disease
Resource: https://www.disgenet.org

Genes (45):
AFP AGO2 BCL2 CCL4 CD82 CISH CX3CL1 CXCL12 CXCL6 CYP24A1 DHCR24 EIF3H FAM167A FOLH1 GDNF GOLGA4 GPX2 H2AX IBSP IFNA13 IL13 IL2 IL2RA IL3 IL6
ISG20 KIT KITLG MDM2 MIR126 MIR486-1 MSC PTK2B SOCS1 SOD1 SPDYA TACR1 TGFBR1 TNF TNFAIP6 TP53 TUBGCP2 UBIAD1 UCN3 VEGFA

Gene set: Cutaneous Mastocytosis
